# Regulation of Voltage-Gated Calcium Channel Activity (GO:1901385)

Organism: Homo sapiens
Source: Enrichr library GO Biological Process 2026
Set type: genes annotated to a Gene Ontology biological process
Resource: http://www.geneontology.org/

Genes (9):
- GPR35 (G protein-coupled receptor 35)
- CBARP (CACN subunit beta associated regulatory protein)
- CRHR1 (corticotropin releasing hormone receptor 1)
- CACNA1F (calcium voltage-gated channel subunit alpha1 F)
- STAC (SH3 and cysteine rich domain)
- FMR1 (fragile X messenger ribonucleoprotein 1)
- STAC2 (SH3 and cysteine rich domain 2)
- HPCA (hippocalcin)
- STAC3 (SH3 and cysteine rich domain 3)
